# negative regulation of muscle organ development

Organism: Homo sapiens
Source: miEAA, miRPathDB GO Biological process mature

microRNAs (21):
- hsa-miR-1-3p
- hsa-miR-130a-3p
- hsa-miR-130b-3p
- hsa-miR-144-3p
- hsa-miR-152-3p
- hsa-miR-18a-5p
- hsa-miR-196b-5p
- hsa-miR-19a-3p
- hsa-miR-19b-3p
- hsa-miR-200c-3p
- hsa-miR-205-5p
- hsa-miR-206
- hsa-miR-21-5p
- hsa-miR-22-3p
- hsa-miR-34a-5p
- hsa-miR-34c-5p
- hsa-miR-422a
- hsa-miR-449a
- hsa-miR-543
- hsa-miR-574-3p
- hsa-miR-590-5p
